Organism: Mus musculus
Source: SMPDB, Enrichment Map gene sets
Note: members projected from human orthologs

Genes (4):
Cyp1a2 Cyp3a16 Scn1b Scn10a

Pathway: Lidocaine (Local Anaesthetic) Metabolism Pathway
Identifier: SMP0000620
